Pyramidal glutamatergic neuron, Cornu ammonis 2
Mus musculus, CellMarker 2.0

Papers: Cell-type specialization is encoded by specific chromatin topologies. Nature 2021 (PMID 34789882)
Tissue: Cornu ammonis 2
Condition: normal

Marker genes (1):
- Satb2 (special AT-rich sequence binding protein 2): experiment (PMID 34789882)
